Organism: Homo sapiens
Source: miEAA, NPInter mature

microRNAs (46):
- hsa-miR-105-5p
- hsa-miR-3929
- hsa-miR-451b
- hsa-miR-610
- hsa-miR-608
- hsa-miR-548b-3p
- hsa-miR-4760-3p
- hsa-miR-3614-3p
- hsa-miR-3613-3p
- hsa-miR-665
- hsa-miR-5706
- hsa-miR-873-3p
- hsa-miR-3664-3p
- hsa-miR-939-3p
- hsa-miR-1233-5p
- hsa-miR-1268b
- hsa-miR-515-3p
- hsa-miR-145-3p
- hsa-miR-154-3p
- hsa-miR-4709-3p
- hsa-miR-183-3p
- hsa-miR-548m
- hsa-miR-2053
- hsa-miR-510-5p
- hsa-miR-4778-3p
- hsa-miR-141-3p
- hsa-miR-330-3p
- hsa-miR-4667-3p
- hsa-miR-363-5p
- hsa-miR-92b-3p
- hsa-miR-4420
- hsa-miR-4782-5p
- hsa-miR-1827
- hsa-miR-367-3p
- hsa-miR-548ag
- hsa-miR-192-3p
- hsa-miR-4762-3p
- hsa-miR-544a
- hsa-miR-548ai
- hsa-miR-519e-3p
- hsa-miR-570-5p
- hsa-miR-4320
- hsa-miR-568
- hsa-miR-106a-3p
- hsa-miR-4652-3p
- hsa-miR-1268a

microRNA set: RP11-469M7.1
